# ZNF821 (zinc finger protein 821)

Organism: Homo sapiens
Source: ChEA3 tissue library, other lower GI
Content: genes co-expressed with the factor in samples of this tissue

Co-expressed genes (300):
MTCO2P22, ID1, EXD3, TMEM134, H2AC19, IQCN, RP11-331G2.6, AIRIM, CDK2AP2, CABP4, CLPTM1L, EMC3-AS1, ARHGAP8, MTCO2P12, NOXA1, GPAA1P2, FOXA2, GNB5, TTYH1, LARP1B, SERINC2, PLIN5, P2RY11, GIGYF2, CSF2RA,
MTCO3P13, CPTP, MRPL41, PI4KB, KIF6, RNPC3, LIMS4, PMS2P1, ZNF273, ADAMTS6, FTLP14, PRR22, BRD3, TIMM50, FBXL18, BRICD5, EPS8L1, LRG1, BCAM, MAGIX, SNX22, HNRNPM, CLCF1, FAM110D, TMEM156,
MAPK9, MEFV, MTCO3P22, LIN52, RPSAP70, SMARCA4, DYNC2I1, KLK11, GADD45B, DRAXIN, AICDA, MIF, MT2A, TRAPPC5, SNCG, CTC1, SFSWAP, FBXL8, SIRT7, HEPACAM, DOCK8-AS1, RDH13, EMX2, ZNF835, RASGRP3,
AHI1, MTDH, PIDD1, GAPDHP62, ACTMAP, NHERF2, CLBA1, ZRSR2, GTF2F1, DISP2, SELENOS, UPF2, CWC25, LTBR, C12orf43, FTLP6, RBFOX3, IGFLR1, RALY, DNAAF1, CABYR, BASP1P1, CAPN12, HS3ST1, SYNE4,
NEIL1, NRDE2, AL928654.7, BICDL2, WDR83, PORCN, CCL14, IER2, EIF5B, E4F1, SCRG1, SH2D3A, ATAD3C, PRRG2, RP5-994D16.11, ASPSCR1, FBXW10, KRT7, COQ4, ZMYND8, MFSD2A, DDX51, SLC19A4P, SH3GLB2, OLA1P2,
IER3, GPX1, AC110926.4, CAPS, CRIP2, RRAD, TCF25, ATP5ME, ATP5F1D, CDK11A, ARHGEF35, RP1-34L19.1, SPRYD4, SYF2, CARS2, SEC14L4, RASEF, PPP1R13B, WASH6P, BAIAP3, PRRG3, NPDC1, ABCA7, IFI27, NCALD,
RGL3, AC012454.4, EML2, LRRC36, MAP7, NDUFV3, WDR13, DUSP23, PRR29, LDLRAD2, FAAP20, AFMID, PUS1, EIF3J, B3GALT1, ARHGAP39, CRIP1, RP11-624J6.2, GALE, ANKRD11, CACNG8, DDX27, C1orf35, GAPDHP72, CFAP157,
EIF4E2, DYNC1I2, MEMO1, DALRD3, CDA, GCAT, TOR2A, ANKS3, NSRP1, MT-ND3, AC004019.10, DNAAF8, CA5A, C5AR2, CIMAP1B, EFNA4, CLDN3, COX5B, EIF1, DHRS7B, DGLUCY, FBXW4, PRR19, ZNF716, SPPL2B,
PDAP1, CASTOR1, RAB13, EDF1, KB-1980E6.2, DPP9, PRR36, SSNA1, CEACAM8, RPS6KA2, ABHD11, INPP5K, HYAL2, CCDC174, AC073065.3, YJU2B, IFT54, FRMPD1, IGHMBP2, CIRSR, PSENEN, SEMA6B, NARF, HDHD3, POLR1C,
PPP1R13L, INO80B, ZNF556, STPG1, SPATA33, AAK1, SWSAP1, TPPP3, FAM133B, SOX4, SNRNP27, MESD, GGTLC5P, SEPTIN12, YTHDC1, C2CD4B, PRAMEF1, MTND4LP5, HSPBP1, CSTB, FBXO16, LYPLA2, GADD45GIP1, CDK11B, SPOUT1,
HMGB1P39, DENND6B, BICDL1, RHEX, IRX3, CTD-2384B9.1, TNFRSF25, SLC9A7P1, KCNJ2, CFDP1, TMPRSS11BNL, BORCS8, CFAP276, KIF22, SYAP1, ATP1A4, R3HDM4, C19orf25, DLX5, GPS2, ORC6, DRG2, PALM3, AQP5, AP1M1,
LRTOMT, TNFSF9, RP11-358L22.2, UQCRQ, HM13, NEK8, MMACHC, ECSCR, TBC1D10B, UCP2, OTUB1, NPIPB3, RP11-435I10.4, FHAD1, ERICH1, ABCF1, TMEM192, PPP5D1P, NDUFA3, C2orf68, PIERCE1, TOM1, BCAP31, GATD1, TRMT10B
